Organism: Mus musculus
Source: Mouse Genome Informatics, Mammalian Phenotype annotations of single-gene genotypes

Genes whose perturbation gives this phenotype (1):
- Emx2 (empty spiracles homeobox 2): Emx2<tm1Sia>/Emx2<tm1Sia> PMID:9165114

Phenotype: absent internal male genitalia
absence of the internal masculine genital organs, including the testes, epididymides, deferent ducts, seminal vesicles, prostate, ejaculatory ducts, and bulbourethral glands
Identifier: MP:0009206
Synonyms: absent internal male genital organs; absent internal male genitals; absent organa genitalia masculina interna
Parent terms: is a abnormal internal male genitalia morphology
